Organism: Homo sapiens
Source: Harmonizome dataset DISEASES Text-mining Gene-Disease Association Evidence Scores 2025
Set type: disease
Association: gene-disease associations from automated text-mining of biomedical literature
Measurement: association by text-mining

Genes (132):
- CTNNB1 (catenin beta 1)
- LEF1 (lymphoid enhancer binding factor 1)
- KRT15 (keratin 15)
- TCHH (trichohyalin)
- LGR6 (leucine rich repeat containing G protein-coupled receptor 6)
- KRT14 (keratin 14)
- AXIN1 (axin 1)
- PHLDA1 (pleckstrin homology like domain family A member 1)
- DMPK (DM1 protein kinase)
- S100A3 (S100 calcium binding protein A3)
- KRT31 (keratin 31)
- KRT5 (keratin 5)
- HOXC13 (homeobox C13)
- LRIG1 (leucine rich repeats and immunoglobulin like domains 1)
- PTCH1 (patched 1)
- CREBBP (CREB binding lysine acetyltransferase)
- KRT35 (keratin 35)
- KRT10 (keratin 10)
- DVL1 (dishevelled segment polarity protein 1)
- MCM8 (minichromosome maintenance 8 homologous recombination repair factor)
- KRT17 (keratin 17)
- MUTYH (mutY DNA glycosylase)
- HNF4A (hepatocyte nuclear factor 4 alpha)
- AXIN2 (axin 2)
- PMS2 (PMS1 homolog 2, mismatch repair system component)
- KRT33B (keratin 33B)
- LRP5 (LDL receptor related protein 5)
- SHH (sonic hedgehog signaling molecule)
- LGR5 (leucine rich repeat containing G protein-coupled receptor 5)
- CCND1 (cyclin D1)
- POLE (DNA polymerase epsilon, catalytic subunit)
- MSH6 (mutS homolog 6)
- CD34 (CD34 molecule)
- LRP6 (LDL receptor related protein 6)
- GLI1 (GLI family zinc finger 1)
- GSK3B (glycogen synthase kinase 3 beta)
- KRT19 (keratin 19)
- CDH17 (cadherin 17)
- MSH2 (mutS homolog 2)
- POLD1 (DNA polymerase delta 1, catalytic subunit)
- SOX9 (SRY-box transcription factor 9)
- EDAR (ectodysplasin A receptor)
- KRT7 (keratin 7)
- EP300 (EP300 lysine acetyltransferase)
- TP53 (tumor protein p53)
- KRT20 (keratin 20)
- MCM9 (minichromosome maintenance 9 homologous recombination repair factor)
- CDH1 (cadherin 1)
- MME (membrane metalloendopeptidase)
- GLI2 (GLI family zinc finger 2)
- IVL (involucrin)
- KRT1 (keratin 1)
- KRT34 (keratin 34)
- MLH1 (mutL homolog 1)
- S100A6 (S100 calcium binding protein A6)
- MBNL1 (muscleblind like splicing regulator 1)
- MYC (MYC proto-oncogene, bHLH transcription factor)
- CDX2 (caudal type homeobox 2)
- KRT38 (keratin 38)
- RSPO2 (R-spondin 2)
- S100A2 (S100 calcium binding protein A2)
- APC (APC regulator of Wnt signaling pathway)
- CNBP (CCHC-type zinc finger nucleic acid binding protein)
- KRT36 (keratin 36)
- SUFU (SUFU negative regulator of hedgehog signaling)
- BCL2 (BCL2 apoptosis regulator)
- MSH3 (mutS homolog 3)
- PTGER4 (prostaglandin E receptor 4)
- CELF1 (CUGBP Elav-like family member 1)
- WNT10A (Wnt family member 10A)
- OVOL2 (ovo like zinc finger 2)
- MED1 (mediator complex subunit 1)
- NF1 (neurofibromin 1)
- PTCH2 (patched 2)
- KRT8 (keratin 8)
- CLEC2A (C-type lectin domain family 2 member A)
- KRT13 (keratin 13)
- BMP2 (bone morphogenetic protein 2)
- FLG2 (filaggrin 2)
- FLG (filaggrin)
- SPRED1 (sprouty related EVH1 domain containing 1)
- CASP14 (caspase 14)
- MMP20 (matrix metallopeptidase 20)
- CDH3 (cadherin 3)
- LHX2 (LIM homeobox 2)
- PLAG1 (PLAG1 zinc finger)
- DKK4 (dickkopf Wnt signaling pathway inhibitor 4)
- WNT1 (Wnt family member 1)
- KRT37 (keratin 37)
- ENO2 (enolase 2)
- CDC45 (cell division cycle 45)
- DKK1 (dickkopf Wnt signaling pathway inhibitor 1)
- WNT3A (Wnt family member 3A)
- KRT39 (keratin 39)
- PIP (prolactin induced protein)
- LY86 (lymphocyte antigen 86)
- KRT81 (keratin 81)
- BMP4 (bone morphogenetic protein 4)
- YIPF7 (Yip1 domain family member 7)
- KRT71 (keratin 71)
- CTNNA1 (catenin alpha 1)
- MSANTD3-TMEFF1 (MSANTD3-TMEFF1 readthrough)
- TMEFF1 (transmembrane protein with EGF like and two follistatin like domains 1)
- CD68 (CD68 molecule)
- NUTM1 (NUT midline carcinoma family member 1)
- LHFPL6 (LHFPL tetraspan subfamily member 6)
- SMO (smoothened, frizzled class receptor)
- WNT3 (Wnt family member 3)
- ENAM (enamelin)
- WNT5A (Wnt family member 5A)
- CDKN2A (cyclin dependent kinase inhibitor 2A)
- WNT10B (Wnt family member 10B)
- PTEN (phosphatase and tensin homolog)
- BRAF (B-Raf proto-oncogene, serine/threonine kinase)
- PRAME (PRAME nuclear receptor transcriptional regulator)
- DKK2 (dickkopf Wnt signaling pathway inhibitor 2)
- CD99L2 (CD99 molecule like 2)
- BMPR1A (bone morphogenetic protein receptor type 1A)
- S100A5 (S100 calcium binding protein A5)
- CYLD (CYLD lysine 63 deubiquitinase)
- EFCAB3 (EF-hand calcium binding domain 3)
- NTHL1 (nth like DNA glycosylase 1)
- WIF1 (Wnt inhibitory factor 1)
- CALB2 (calbindin 2)
- ANKRD20A1 (ankyrin repeat domain 20 family member A1)
- CD99 (CD99 molecule (Xg blood group))
- EPCAM (epithelial cell adhesion molecule)
- KRT18 (keratin 18)
- CLCN1 (chloride voltage-gated channel 1)
- PLET1 (placenta expressed transcript 1)
- GREM1 (gremlin 1, DAN family BMP antagonist)
- S100A13 (S100 calcium binding protein A13)

Gene set: Pilomatrixoma
OMIM mapping confirmed by DO. [SN]. (Human Disease Ontology, DOID_5374)
